Organism: Homo sapiens
Source: miEAA, miRTarBase mature

microRNAs (13):
- hsa-miR-548az-5p
- hsa-miR-513b-5p
- hsa-miR-548n
- hsa-miR-373-3p
- hsa-miR-5580-3p
- hsa-miR-630
- hsa-miR-3912-5p
- hsa-miR-223-5p
- hsa-miR-4646-3p
- hsa-miR-4719
- hsa-miR-1265
- hsa-miR-548t-5p
- hsa-miR-2355-3p

microRNA set: PACRGL
